GAD Gene-Disease Associations
Organism: Homo sapiens
Source: Harmonizome
Gene-disease associations curated from genetic association studies

MTHFR (metabolic diseases; migraine disorders; thrombosis; disease cluster belonging to disease group cardiovascular (Genetic Association Database))
CST3 (myocardial infarct; angina; cystatin c; disease cluster belonging to disease group cardiovascular (Genetic Association Database))
IL6R, IL6ST (obesity; hyperandrogenism; disease cluster belonging to disease group metabolic (Genetic Association Database))
ACE (death, sudden, cardiac; diabetes mellitus; sudden cardiac death; disease cluster belonging to disease group unknown (Genetic Association Database))
ADRB1 (obesity; obesity, morbid; disease cluster belonging to disease group metabolic (Genetic Association Database))
PIK3CA (ductal carcinoma of the breast; disease cluster belonging to disease group cancer (Genetic Association Database))
CYP2C19 (coronary artery disease; coronary thrombosis; hemorrhage; disease cluster belonging to disease group cardiovascular (Genetic Association Database))
IGF1, IGFBP3, IRS1, IRS2, VDR (body mass; birth weight; height; disease cluster belonging to disease group metabolic (Genetic Association Database))
TTR (familial amyloid polyneuropathy.; An amyloidosis that is characterized by a loss of sensation in the extremities, cardiomyopathy, nephropathy, vitreous opacities, and CNS amyloidosis resulting from abnormal deposits of amyloid protein in the body's organs and tissues and has_material_basis_in autosomal dominant inheritance of mutations in the TTR gene. (Human Disease Ontology, DOID_0050638))
SLC2A1 (carbohydrate metabolism, inborn errors; dyskinesias; dyskinetic syndrome; epilepsy; mental retardation; syndrome; disease cluster belonging to disease group unknown (Genetic Association Database))
EPOR (familial erythrocytosis)
MTHFR (plasma total homocysteine and folate concentrations; disease cluster belonging to disease group metabolic (Genetic Association Database))
HLA-B, HLA-C (arthritis, psoriatic; psoriasis; psoriatic arthropathy; tenosynovitis; disease cluster belonging to disease group immune (Genetic Association Database))
LDLR (arteriosclerosis; carotid artery diseases; hyperlipoproteinemia type i; vascular diseases; disease cluster belonging to disease group cardiovascular (Genetic Association Database))
HFE (diabetes mellitus; hemochromatosis; iron overload; disease cluster belonging to disease group unknown (Genetic Association Database))
HBA2, HBB (anemia in pregnancy; disease cluster belonging to disease group hematological (Genetic Association Database))
HFE (hemochromatosis; thalassemia; disease cluster belonging to disease group hematological (Genetic Association Database))
SOD2 (alcoholism; carcinoma, hepatocellular; liver neoplasms; disease cluster belonging to disease group chemdependency (Genetic Association Database))
CYP17A1 (polycystic ovaries and premature male pattern baldness; disease cluster belonging to disease group metabolic (Genetic Association Database))
HLA-C (carcinoma; thyroid neoplasm; thyroid neoplasms; disease cluster belonging to disease group cancer (Genetic Association Database))
ABO, CCR2, HP (myocardial infarct; heart failure; disease cluster belonging to disease group cardiovascular (Genetic Association Database))
IL10 (gastritis; helicobacter infections; peptic ulcer; stomach neoplasms; disease cluster belonging to disease group cancer (Genetic Association Database))
ITPA, TPMT, XDH (inflammatory bowel diseases; precursor cell lymphoblastic leukemia-lymphoma; disease cluster belonging to disease group immune (Genetic Association Database))
TGFB1 (hepatitis b, chronic; hepatitis c, chronic; hepatitis, autoimmune; disease cluster belonging to disease group infection (Genetic Association Database))
OGG1 (carcinoma, squamous cell; head and neck neoplasms; lymphatic metastasis; squamous cell carcinoma; disease cluster belonging to disease group cancer (Genetic Association Database))
HLA-A, HLA-B, HLA-DQB1, HLA-DRB1 (paraneoplastic syndromes, nervous system; small cell carcinoma of lung; small cell lung carcinoma; disease cluster belonging to disease group cancer (Genetic Association Database))
ACE (diabetes mellitus type ii; diabetes mellitus, type 2; diabetic retinopathy; myocardial infarction; disease cluster belonging to disease group metabolic (Genetic Association Database))
VDR (bsmi vitamin d receptor gene polymorphism; disease cluster belonging to disease group other (Genetic Association Database))
CD33, FLT3 (leukemia, myeloid, acute; neoplasm, residual; disease cluster belonging to disease group cancer (Genetic Association Database))
ABCG5, ABCG8 (cholesterol; cholesterol, ldl; campesterol; sitosterol; disease cluster belonging to disease group metabolic (Genetic Association Database))
